Gene set: aortic aneurysm, abdominal;
Species: Homo sapiens
Database: Harmonizome dataset GAD Gene-Disease Associations
Set type: disease
Association: gene-disease associations curated from genetic association studies
Measurement: genetic association by data aggregation from genome-wide association and other genetic association studies

Genes (22):
ACE, AGTR1, AHCY, BHMT, BHMT2, CBS, ENOSF1, FOLH1, MMP2, MTHFD1, MTHFR, MTR, MTRR, NNMT, PON1, PON2, SHMT1, SLC19A1, TCN2, TGFBR1, TGFBR2, TYMS
